NKX2-1 (NK2 homeobox 1)
Homo sapiens, ChEA3 tissue library, prostate

Content: genes co-expressed with the factor in samples of this tissue

Co-expressed genes (300):
BARHL2, PDE4A, SBK3, UCHL1, ATP10A, PNMA2, NKX2-4, MELTF, CT83, NKX2-8, KIRREL2, SMOX, KIFC3, B4GALNT1, SLC6A6, IGFBPL1, OSMR, TRNP1, FMNL1, CTD-2319I12.3, GRAMD1B, KCNK15, GLS, LHX1, CHRNB1,
ARL14EPL, RPL31P11, PLEKHG4, KCNQ3, PSORS1C2, MSLNL, TMEFF1, NNMT, SLC25A21, C11orf86, COCH, SHC1, MGAT5B, PTCHD3P3, CTBP2P4, EDIL3, SEMA4B, PLPPR3, SFTA3, G6PD, EFHD2, TMX1, MMP17, RPSAP71, SHISA7,
MTCL1, CNTNAP1, HEATR5A, RP1-186E20.1, ALDH3B1, CTSLP1, MFSD12, AXL, MYBL1, NIFKP8, MEIS3P1, LRRC20, YBX2P1, SLC39A1, AC009238.8, TEKTIP1, MGAT2, HORMAD2, ICAM1, ZIC1, TRIM16L, DPP9, PLAAT1, AKR1E2, TPGS2,
MYO3A, ADD2, TXNRD1, EPDR1, CD70, YWHAEP7, CDKN2A, TEX36, CDC37P1, CFL2, HMGA1P5, LHFPL4, CRIM1, FHOD1, ARHGAP45, TGM2, BCAN, DPY19L1, ANKRD33B, PITPNM2, SRXN1, NPC1, HPCAL1, LRFN4, CDRT15P14,
CCDC71L, MFF, PCDHA6, RP11-187C18.4, RHOF, CH17-262O2.1, PRTFDC1, NQO1, PKM, LMO3, RP11-435I10.3, MBIP, KIRREL1, RP11-100G15.7, RP11-736N17.11, KLHDC2, SNX6, BCAT1, USP44, FOXE1, PRDM13, PITX3, MLNR, HOXB9, ITPKA,
CRKL, RAB31, MED15, FRMD5, ADORA1, MAFG, SLC4A2, MICAL3, IL27RA, PDE4DIPP1, CYCSP6, CH507-216K13.1, SLC9A5, UTS2R, RP3-407E4.4, SHISAL1, TNFSF9, ARHGAP5, ARRB2, ARF6, CCDC63, PFN1, SH3KBP1, LY6K, CSF1,
ZNF280A, SNRPCP1, ARPC1B, AIFM2, PSMA6, SLC16A13, RP11-535M15.2, LZTR1, MPPE1, CALB2, RP11-40F6.1, CCN5, AKR1B1, S1PR4, PRKCG, RUSC2, TOR4A, LMNB2, SHKBP1, CTSA, C1QL1, RFLNB, CYP2S1, WFDC10B, SYT12,
PYGL, PVR, NFE2, FOXD1, FAM24B, GKN1, DLX4, PIP5KL1, CERCAM, TMEM245, NCEH1, NXN, FGFR4, ABHD15, LPCAT1, CD99L2, AGPAT2, C19orf33, HMGN1P9, LLGL1, BRDT, AMOTL2, CACNG6, CTBP2P6, GNA12,
SCFD1, HNRNPUL1, DHCR7, FAM177A1, BTG4, PTGES, MYO1C, CABYR, PALM2AKAP2, RP11-178C3.8, BCL2L13, TCF3, LOXL2, YY1, RAB34, PLOD2, AC009237.17, AC009238.7, FBXO17, PTTG1IP, XXBAC-B444P24.10, P2RY6, FLII, OSGIN1, BMI1,
PCDHB6, SGCE, PI4KAP2, PEPD, RPLP0P1, CH507-236L23.2, CH507-338C24.2, CH17-8C20.5, UBQLN4, AIFM3, BCL9L, SLC6A3, RP11-686D22.3, RPRD1A, TBC1D3P1, CYP26B1, NAGS, TAL2, CHMP1B, PPP2R3C, ECEL1P3, MGAT4B, PROS1, CTDNEP1, RNF212,
DDX43, WFDC13, RPL12P37, PCDHA2, DNAAF2, IL11, ENTREP3, ERI1, FAM167A, EMID1, PDXK, SSH1, DCAF15, CTSL, WDR62, GOLGA8T, MAP4K5, AGRN, GPSM2, HABP4, PLIN3, L3HYPDH, VAT1, KRT3, METTL4,
SUSD1, POLE2, OR2H2, WSCD1, MTRR, CPNE2, ANKRD13A, CTTN, POPDC3, DAW1, SEMA6B, FOXR1, CAVIN1, MYEOV, RAVER1, NUDT5, LRRC61, GTPBP2, KCNH1, RP3-407E4.2, ANKRD2, NKD2, PLEKHG4B, TMEM151A, PHF19
